Organism: Mus musculus
Source: DoRothEA, low-confidence levels D and E
Confidence scale: A (highest, curated) to E (lowest, predicted from motifs or co-expression)

Confidence E, positive mode of regulation (557):
2310022B05Rik, 4933402J07Rik, Abcb5, Abcc10, Acer2, Acss1, Actl9, Adad1, Adam2, Adam30, Adcy6, Adgrf5, Adgrg7, Adgrv1, Afp, Aftph, Agxt2, Aicda, Akap4, Akp3, Alg14, Alpi, Alppl2, Angptl6, Ano4,
Ap2b1, Apoa4, Apoa5, Apool, Arap2, Arhgef18, Arih2, Armc3, Arpp21, Asb3, Atf6b, Atf7ip2, Atoh1, Atosa, Atp11c, Atp12a, Atp13a3, Atp6ap2, AU040320, Awat2, AY761185, Azi2, B3galt5, B3glct, Banf2,
Barhl1, Barhl2, Batf2, BC048671, Bcas3, Bfar, Bhlhe40, Bod1, Bpifa1, Bpifa3, Bpifa5, Bpifb2, Bpifc, Brip1, C8b, Ca7, Cabs1, Cacng2, Capza3, Casr, Cat, Cbfa2t2, Cby2, Ccdc116, Ccdc185,
Ccer1, Cd320, Cdca7, Cep135, Cetn1, Cga, Chrna4, Cibar2, Cilk1, Cimip1, Cimip4, CK137956, Clec7a, Clip1, Cnpy1, Cntn1, Cntn2, Cntn4, Cntn5, Cntrl, Col14a1, Col26a1, Commd6, Cpn1, Creb5,
Csn3, Csnk1a1, Cst9, Cstdc2, Ctxn3, Cylc1, Cylc2, Cyld, D630023F18Rik, Ddi1, Ddx6, Dedd, Defa17, Defa2, Defa20, Defa21, Defa22, Defa23, Defa24, Defa25, Defa26, Defa27, Defa28, Defa29, Defa3,
Defa30, Defa31, Defa32, Defa33, Defa34, Defa35, Defa36, Defa37, Defa38, Defa39, Defa40, Defa41, Defa42, Defa43, Defa5, Defb36, Deup1, Dhrs9, Diaph3, Dip2c, Dmrt1, Dmrtb1, Dmrtc2, Dnaaf11, Dnajb8,
Dock10, Dpp8, Dppa3, Dsg3, Dstyk, Dytn, Dzip3, Eda, Efcab6, Egr4, Elac2, Elk4, Eml4, Emsy, Entpd6, Epha5, Evi2a, Fabp2, Fah, Fam163a, Fam170b, Fam216b, Fam240a, Fam25a, Fam98a,
Fbxw10, Fcer1a, Fcgrt, Fcho2, Fitm2, Fmr1nb, Focad, Foxl2, Foxp2, Frmd4a, Fscb, Fshb, Fyn, Gabra1, Gabrb3, Gadl1, Galnt10, Garin3, Garin5b, Gc, Gemin2, Gfi1, Gfm1, Ggt1, Gh,
Ghrhr, Gja8, Gk2, Gli2, Gnb4, Gnb5, Gng13, Gnrhr, Gpm6b, Gpr161, Gria1, Grik1, Grwd1, Hao1, Hapln1, Hbq1a, Hbq1b, Hdgfl1, Heatr6, Herc4, Hmgcs2, Hoxa13, Hoxc13, Hoxd13, Hrh2,
Htr2b, Htr5a, Ifne, Ift46, Ikzf2, Il17rd, Il36a, Insm1, Ippk, Iqcf1, Irag1, Irx4, Isx, Kank1, Kat14, Kcnh6, Kdm3b, Kif11, Kif20b, Kif2b, Klb, Klf5, Klk12, Kmt2e, Kpna1,
Krt23, Krt28, Krt31, Krt32, Krt33a, Krt33b, Krt34, Krt35, Krtap1-5, Krtap11-1, Krtap3-1, Krtap3-2, Krtap3-3, Krtap4-7, Krtap5-2, Krtap8-1, Lgals8, Lipf, Lman2l, Lmod3, Lrrc26, Lrtm2, Lurap1l, Lvrn, Lyg2,
Lypd4, Lyzl1, Map4, Marchf11, Marchf4, Marchf9, Mbl2, Mbnl1, Mbtd1, Med15, Meiob, Memo1, Metap1d, Mgat4c, Miox, Mkrn1, Mlc1, Morc4, Mpv17l, Mrgpra1, Mrgpra2a, Mrgpra2b, Mrgpra3, Mrgpra4, Mrgpra6,
Mrgpra9, Mrgprb1, Mrgprb2, Mrgprb3, Mrgprb4, Mrgprb5, Mrgprb8, Mrgprx1, Mrgprx2, Mroh2a, Mrpl22, Mrps16, Mrps35, Msi2, Mtfp1, Mtg1, Mthfr, Mxd1, Myo1h, Myod1, Nabp1, Nans, Nek9, Nipal1, Nktr,
Nkx2-2, Nono, Nr0b1, Nsd1, Ntf5, Nudt17, Nupr2, Nxph1, Odf1, Ogdh, Or10x1, Or10x4, Or13a1, Or2at4, Or2t44, Or4p4, Or6k6, Or7c70, Or8u8, Osbpl1a, Osbpl2, Otos, Otx2, Pak6, Palmd,
Parpbp, Patj, Pax2, Pcdha7, Pcdha8, Pcnx1, Pdcl2, Pdha2, Pfdn4, Pgap1, Pgk2, Pglyrp4, Phf20l1, Picalm, Piezo2, Pkib, Plcz1, Plppr5, Pmch, Postn, Pparg, Ppig, Ppm1l, Ppp1r12a, Ppp2cb,
Ppp2r3a, Ppp3r2, Prdx1, Prelid3a, Prkg1, Prl, Prr9, Pth, Pth1r, Pth2r, Ptx4, Qprt, Rab30, Rabep2, Ranbp9, Rbbp8nl, Rbbp9, Rbm17, Rbmy, Rcan1, Rfpl4, Rftn1, Rgs7, Rims1, Ripk2,
Rit2, Rnf10, Rnf149, Rnf183, Robo1, Rpl10l, Rpp25, Rptn, Rrp36, Rubcn, Ryr1, Ryr2, Saa4, Sbk2, Scap, Scn1a, Scn2a, Scrt2, Sema3d, Sema6a, Semg1, Senp1, Serpina11, Serpina6, Serpina7,
Serpina9, Serpinb11, Serpinb12, Serpinb3a, Serpinb3b, Serpinb3c, Serpinb3d, Sgf29, Sh2d4b, Siglecg, Sin3a, Sir2l1, Six6, Slc10a2, Slc12a6, Slc17a6, Slc22a6, Slc25a31, Slc25a32, Slc32a1, Slc36a2, Slc39a1, Slco1a1, Slco1a4, Slco1a5,
Slco1a6, Slco1b2, Slco6c1, Slco6d1, Slf2, Smarcad1, Sohlh1, Sostdc1, Spaca1, Spaca4, Spaca7, Spata16, Spata3, Spata31d1a, Spata31d1b, Spata31d1c, Spata31d1d, Spcs2, Spem1, Spem2, Spink4, Spire1, Spmap2, Spmip9, Sppl2c,
Srxn1, Stap1, Stard3nl, Sult3a1, Sult3a2, Sult5a1, Svs3a, Svs3b, Sytl4, Sytl5, Tafa1, Taok3, Tasor, Tbata, Tbc1d21, Tbc1d2b, Tbc1d5, Tbck, Tbr1, Tef, Tex47, Tex55, Tfdp2, Tff2, Tg,
Thoc5, Timd4, Tk2, Tmc1, Tmco5a, Tmem132d, Tmem163, Tmem181a, Tmem221, Tmem236, Tmem26, Tmem270, Tmigd1, Tnfaip8l3, Tomm7, Tpbg, Tpd52, Tpx2, Trim15, Trim75, Trip4, Trmu, Trpd52l3, Tshb, Txndc9,
Ubap1, Ubqln3, Ugt1a10, Ugt1a8, Ugt1a9, Ugt2a3, Unc93a, Unc93a2, Uncx, Usp53, Vars2, Vezt, Vim, Vsig1, Vwa3b, Wapl, Wdhd1, Xpot, Yap1, Zc4h2, Zfp516, Zfp541, Zfp622, Zfp687, Zfr,
Zic3, Zic5, Zmiz2, Zmynd8, Znrf4, Zpbp, Zpbp2

Transcription factor: Lhx3 (LIM homeobox protein 3)
